GO term: JUN kinase kinase kinase kinase activity
Species: Drosophila melanogaster
Database: Gene Ontology annotations
Description: Catalysis of the phosphorylation and activation of JUN kinase kinase kinases (JNKKKs).
Identifier: GO:0042656
Synonyms: JUNKKKK activity
Parent terms: is a MAP kinase kinase kinase kinase activity
Aspect: molecular function
Evidence codes: TAS traceable author statement

Genes annotated directly (1):
- msn (misshapen): enables, TAS PMID:12231351
